Organism: Bos taurus
Source: Gene Ontology annotations
Aspect: biological process
Evidence codes: IEA electronic annotation; ISS sequence or structural similarity

Genes annotated directly (3):
- FGF1 (fibroblast growth factor 1): involved in, ISS; IEA
- FGF2 (fibroblast growth factor 2): involved in, IEA; ISS
- FUT1 (fucosyltransferase 1): involved in, ISS

Genes annotated directly: involved in, IEA (9):
IL10 KLF4 JMJD8 ITGA5 DLL1 PKM TGM2 SMAD1 PDPK1

GO term: positive regulation of sprouting angiogenesis
Any process that activates or increases the frequency, rate or extent of sprouting angiogenesis.
Identifier: GO:1903672
Synonyms: up regulation of sprouting angiogenesis; up-regulation of sprouting angiogenesis; upregulation of sprouting angiogenesis
Parent terms: is a positive regulation of angiogenesis; is a regulation of sprouting angiogenesis
Regulates: positively regulates sprouting angiogenesis
